# THAP3 (THAP domain containing 3)

Organism: Homo sapiens
Source: ChEA3 tissue library, cervix
Content: genes co-expressed with the factor in samples of this tissue

Co-expressed genes (300):
SULT1A2, HOXA6, OVCA2, CDK3, RAB3A, RIOX1, NRG2, ST7, ALX3, OR8T1P, CTD-2575K13.6, PRPH, C16orf46, LA16C-60H5.7, KDM8, AGAP12P, CSPG4P13, ZP3RP, ESRRAP2, RP11-343C2.9, ZNF57, FOXD3, SERGEF, RP4-777O23.3, AC093724.2,
TSSK2, PAX9, LIAT1, PTCHD3P1, C1QTNF3-AMACR, KCNK4, RP11-322E11.6, MBLAC1, ANTXRL, KRTAP5-2, LA16C-306E5.2, PINK1, SPDYE12, RP3-465N24.5, RP11-123K3.4, CTD-2574D22.6, CH17-478G19.2, RP1-302G2.5, FAM86FP, ADAM21, SVIL2P, RP11-392E22.5, LINC03124, ST6GALNAC6, GPR146,
TMEM191A, MUC3A, SMIM10L2B, SLC25A18, SLC7A4, RP11-81A22.5, NUDT14, RPL13, RFPL1, PPIEL, AK1, CHRM1, AP002884.2, CD177, RPL23AP51, RP11-795F19.5, ERICH6, CFAP99, RP13-33H18.1, ANKFN1, TMEM61, NUPR2, FAM90A2P, KCNE2, VPS11,
PLAC9, XXBAC-BPG181B23.6, RP11-96C23.11, C6orf47, RAB40AL, ATE1OSP, RP11-403P17.5, CCM2L, RP11-343C2.7, CH17-385C13.2, MATN1, AC213203.1, DRC11L, POLDIP2, CH17-13I23.3, THBS4, C1QTNF9B, AGT, RPL13AP25, RP11-763B22.3, SMPDL3B, TBC1D26, TMEM191B, AP000347.4, ZNF710,
IFITM4P, SCGB2A2, MIPEPP3, ITLN2, RP11-690I21.3, RPTN, RP11-307N16.6, RP11-23J9.6, FAM86HP, STAB2, TNNI3K, SSPOP, C14orf180, NRN1L, ADIRF, CTC-250P20.2, RP11-903H12.5, IGHE, PGBD4P3, RCN1P2, RP11-141C7.2, SMURF2P1, REP15, RP11-23J9.7, RP11-74M13.5,
ABHD16A, MYBPC1, RP11-506K19.1, KRTDAP, TPBGL, PDE4DIPP4, TSSK1B, SMIM10L2A, RGS5, ERLEC1P1, NAA60, TDH, RP11-402G3.5, AC005779.2, RP11-404P21.9, RP11-301M17.1, TTC36, PRAC2, RP11-182J1.14, CALCB, AC144568.4, RP11-369J21.13, CYP4F24P, MYCL, RAB44,
BTNL10P, HSD11B2, DEFB109D, LRRC37A6P, FAM86KP, CFAP47, MTTP, GUCY2C, FAM238A, BMP8A, GOLGA8M, RP11-266K4.1, RP11-6B6.3, GRIFIN, PNOC, CEACAM20, HNRNPA1P7, AC244489.1, FAM90A1, AC055876.1, CTD-2207L17.1, GPAA1P1, PFN1P3, RP11-382B18.5, ZNF727,
LINC02572, RP11-77K12.5, LINC02881, IQUB, YWHAEP7, ACR, TSPEAR, SIGLEC17P, RP11-206L10.8, UBE2Q2P16, LDC1P, HCG22, H3P4, OR52V1P, NUS1P2, OR5BT1P, SIGLEC6, RNF186, SPDYE18, PARP4P3, CADM3, RP11-231C14.6, TMEM238L, CYP4F25P, IDSP1,
CSPG4P5, PFN1P6, LRCOL1, RP11-402G3.3, RP11-522B15.6, FAM86B2, ARSL, RP11-65B7.2, REG3A, PRSS2, SAA2-SAA4, ACSM5P1, HMGN2P15, MUC22, KIF28P, TRGV1, DPYS, RSU1P3, RPL13P6, IGKJ2, CTD-2285G11.1, DEFB109A, TEX26, PGAM2, BMS1P21,
FOXS1, MGAM2, PFN1P4, FIGNL2, UGT2A3, ANTXRLP1, MRPL42P4, RASA4DP, ZNF705A, KCNC2, RP11-73B2.6, H3-7, UBE2Q2P6, FXYD6-FXYD2, GPR79P, DSG1, RP11-844P9.2, DEFB109B, CDRT15, PRSS51, ENPP7P2, PPP1R2P2, AC131097.4, PKHD1L1, AC016582.2,
RP11-15B24.3, PFN1P8, DLGAP2, TRIM26BP, IGKJ1, FAM3D, RP11-303G3.6, NTF3, RP11-433C9.3, AC018804.6, RP11-885B4.2, TUBA3D, TRBV27, SNX18P26, GCSHP3, ZCCHC12, LMOD1, OR2A1, RP11-986G18.3, CTD-2547E10.6, GLUD1P2, MYCN, AC023908.1, ACSM1, AC096579.13,
CRNN, DUXAP8, ADAM20P1, RP11-89K11.1, ADH1C, HLA-H, AC090958.5, RP11-508N22.9, MS4A15, OR7E101P, AC130709.1, PTP4A1P6, NRXN1, ACSM5, TRIOBP, IGSF22, RP11-613H2.1, UBE2Q2P11, GS1-259H13.13, CYP4F35P, DIRC3, BEND3P3, TEX14BP, RP11-453E17.3, RFLNA
